# hsa-miR-455-3p

Organism: Homo sapiens
Source: Harmonizome dataset TargetScan Predicted Nonconserved microRNA Targets
Set type: microRNA
Association: target gene-microRNA associations predicted using nonconserved miRNA seed sequences
Measurement: association by computational motif search

Genes (350):
FXR1 PSMC2 TPRG1 NADK2 IL10RB PTPN9 PRKD3 SEMA3G JTB ACP2 IL9R CDKL2 IGSF11 OTOR ZCCHC10 GAGE1 FRMD3 BAG4 RTN3 SLF1 TBC1D24 PITX1 AMACR XCL1 TMEM41B
ARL15 NUB1 XCL2 SLC22A4 FAM227A AGTR1 PRF1 MARVELD3 PHKB PARP9 HDAC8 NIPSNAP2 TMEM179B MMP12 TPRA1 SRPK3 KRTAP4-3 FCRL5 STS CDV3 ZNF91 RAPH1 PACC1 OTULINL THRB
CSF1R CSGALNACT1 ZNF326 TNFRSF19 AAK1 TACR1 COLEC12 PLCL2 MTFR1L PDE4DIP GLCCI1 YIPF1 SLC22A15 LRRC3 SGSM3 NRM MFSD6L LCE6A GPAT3 MMRN1 BTBD10 PTAFR ATL2 OR3A2 RETREG1
KCNK10 MUC1 ARMC8 RIPPLY1 ARL10 ANKS1A SEC22C NOL4 GOLGA7B PPP1R15B AMPD2 CIMAP2 GRAMD2B EXOSC6 USP30 FBXO16 BLTP3A ARSD GOSR2 ASPH GABRG2 TYW1 TMEM35A ST6GAL2 TACR2
SCG3 TFRC BCL10 TYW1B BEND7 ERG PDCD6IP PRPH2 TMEM170B CHRNB1 REXO1L1P NAXE BTN1A1 SVIL DAZAP1 PIGA CLXN IL27RA ATAD2B CCDC9B MRPL35 HNF1B SNED1 NKTR PSCA
YWHAQ PSMD8 TGFBR3L SIRT5 GPAM TCHH CNDP2 PAGR1 IGFBP4 SHOX2 BTN2A2 MGST2 TTK PEX10 TRIM36 POFUT2 SUSD5 NOVA1 EI24 GNB5 NAP1L4 SLC29A4 IQSEC3 TMED7 CPNE4
ATP6AP1 TSPAN14 PLAU PKDREJ GRAP AP2A1 MR1 TBC1D21 MTFR2 SLC19A3 MFSD1 TMEM158 YWHAH SRR LOX RNF152 RRM2 DUOX2 NPTX1 PIKFYVE MX1 KLRG1 CNOT6 HEXIM1 ABCB1
PKN2 UBE2L6 LIPH M6PR STAU2 MATN1 PARG LRTOMT VPS13A SRP19 SCARB1 EFCAB14 SLC27A1 COLGALT2 COL6A6 TJP2 SSX2IP PRMT2IP GPR85 TRPA1 FYB2 LDHA CSDE1 DTHD1 ARFGAP2
SLC26A2 UBE2K TMC7 POF1B ANKRD45 AUTS2 FUT8 RCN1 KIF3A KCNH8 EML3 HACD3 ACAD8 SERPINB8 CAMK2N1 ZFYVE16 ZNF117 MKI67 EDNRA TCF4 HS2ST1 PGGHG RBM18 SNX31 NSD3
MINDY1 LOXL4 PPFIA1 ALDH1A1 SUCLA2 IL18RAP SLC17A6 MAP1LC3B AGO4 TMEM43 KCNJ15 HAS2 TNFAIP1 ZBED1 CLDN4 SHOC2 DIRAS3 PIK3R5 MS4A2 DNAJB14 BOLL CBFB LTO1 ECSIT ZNF202
DAPP1 LRRC1 DOK4 NCOA5 EEF2KMT FAM86B2 FAM86B1 SLC30A2 ATP1B3 PPBP SDF2 PACRG XPO5 GIPC2 CDC50B XDH TOX3 FAM133A EEF1AKMT2 ZNF367 FAM86C1P UQCC3 NOC3L KCNN1 STXBP5
RAB5A FOXE1 IL1B OR51M1 PABIR2 CD99L2 PINK1 PRELID3A RRS1 RAB11A ALDH1A2 MEGF6 GGCX SCCPDH PAQR4 ARHGAP33 CDX2 ASPN EEIG1 ARFIP1 MICU3 RHOD PYROXD2 C1orf21 MAGOHB
RBM26 SS18 KCNJ9 NAGK COL11A1 CSN1S1 ANP32B UBR7 HOXA7 ATP6V1C2 UBTD2 DNAJB12 NCR3LG1 BRD10 SCYL3 PHKA1 BRWD1 ETS2 INTS13 ZNF584 KIF5A ACSL6 ID2 AZIN1 SREBF1
CYP3A4 GLIPR1 TTBK2 RMND5A PRTG MBOAT1 ZNF558 ARHGEF16 KIAA1549L STX6 FRMPD2 RPL37 SIAH3 HLA-DOA HCCS REEP1 GRHL1 LZIC LYPLA2 FAM133B NUMBL MFAP3L TPK1 KAT2B GRPEL2

Link: http://www.targetscan.org/cgi-bin/targetscan/vert_70/targetscan.cgi?mirg=hsa-miR-455-3p
